KCNB1
Homo sapiens, Harmonizome dataset Pathway Commons Protein-Protein Interactions

potassium channel, voltage gated Shab related subfamily B, member 1. Voltage-gated potassium (Kv) channels represent the most complex class of voltage-gated ion channels from both functional and structural standpoints. Their diverse functions include regulating neurotransmitter release, heart rate, insulin secretion, neuronal excitability, epithelial electrolyte transport, smooth muscle contraction, and cell volume. Four sequence-related potassium channel genes - shaker, shaw, shab, and shal - have been identified in Drosophila, and each has been shown to have human homolog(s). This gene encodes a member of the potassium channel, voltage-gated, shab-related subfamily. This member is a delayed rectifier potassium channel and its activity is modulated by some other family members. [provided by RefSeq, Jul 2008] (NCBI Entrez Gene Database, 3745)

Link: http://www.ncbi.nlm.nih.gov/gene/3745
Set type: interacting protein
Association: protein-protein associations from low-throughput or high-throughput protein-protein interaction data
Measurement: association by data aggregation

Genes (18):
KCNB2, KCNG1, KCNG2, KCNG3, KCNG4, KCNH1, KCNS3, KCNV1, KCNV2, NEDD4L, PRKACA, PRKACB, PRKACG, PTPRE, SNAP25, SRC, STX1A, SUMO1
